Organism: Homo sapiens
Source: miEAA, miRBase Cluster precursor

microRNAs (2):
hsa-mir-141 hsa-mir-200c

microRNA set: chr12 6963699 6964191
